GO term: ethanolamine transmembrane transporter activity
Species: Xenopus laevis
Database: Gene Ontology annotations
Description: Enables the transfer of ethanolamine from one side of a membrane to the other. Ethanolamine (2-aminoethanol, monoethanolamine) is an amino alcohol that occurs widely in living organisms as a constituent of certain types of phospholipids, such as phosphatidylethanolamine.
Identifier: GO:0034228
Synonyms: 2-aminoethanol transmembrane transporter activity; ethanolamine permease activity; monoethanolamine transmembrane transporter activity
Parent terms: is a amine transmembrane transporter activity; is a alcohol transmembrane transporter activity
Aspect: molecular function
Evidence codes: ISS sequence or structural similarity

Genes annotated directly (2):
- slc44a1.L (solute carrier family 44 (choline transporter), member 1 L homeolog): enables, ISS
- slc44a2.L (solute carrier family 44 (choline transporter), member 2 L homeolog): enables, ISS
